Organism: Homo sapiens
Source: Harmonizome dataset DISEASES Text-mining Gene-Disease Association Evidence Scores
Set type: disease
Association: gene-disease associations from automated text-mining of biomedical literature
Measurement: association by text-mining

Genes (1644):
INS, GCG, ALB, LEP, INSR, DPP4, ACE, CRP, PPARG, GCK, GAD2, IGF1, IAPP, IRS1, AKR1B1, APOB, GIP, KCNJ11, SST, AKT1, HBA1, RETN, HBA2, SOD2, SLC2A2,
PPARA, TCF7L2, GLP1R, ABCC8, COG2, NOS3, POMC, HNF1A, PTPN1, LAD1, CAT, IRS2, GHRL, TCF7, GPX1, SLC30A8, IL6, TNF, PPY, SERPINE1, LPL, GPX5, GPX4, APOA1, UCP2,
CD4, HK1, DECR1, G6PC1, IGFBP1, LEPR, HLA-DQB1, SHBG, SREBF1, FTO, NPY, GOT2, CAPN10, ICAM1, FOXO1, RBP4, UCP1, CDKAL1, NAMPT, AGER, HLA-DRB1, LPA, REN, PYGB, PYGL,
HLA-DQA1, HNF4A, APOE, ADRB3, SIRT1, PYGM, TGFB1, IL1B, GCGR, CCL2, IGFBP3, DNAH8, PTPN3, HNF1B, SLC2A1, HLA-DQB3, HHEX, PTPRN, NEUROG3, OGT, MTOR, UCP3, VCAM1, FGF21, IGF2BP2,
PYY, PDX1, PTPRD, PTPN12, FFAR1, GLS2, HMX1, CASP3, GHRH, FOXM1, FBP1, GGT1, PTH, HLA-C, FASN, FN1, GOT1, PAX4, G6PC2, CST3, VWF, PTPN11, PPARGC1A, ADIPOR1, HSD11B1,
ALPL, ALPP, ALPG, CD36, CTLA4, MGAM, WFS1, FOXP3, SELE, IGF2, SCD, AGT, PLG, SLC30A10, EDN1, LIPE, MTNR1B, FABP4, NEUROD1, PON1, NIT1, SCARB1, PTPN22, NR3C1, APOC3,
GPR119, JUN, MC4R, TRH, ADIPOR2, TF, BGLAP, FTH1, SCARB2, FTL, VEGFA, PLAT, KNG1, CETP, GSR, CRH, TXNIP, SUMO4, ATIC, CCN2, INSM2, G6PD, GAST, HLA-DQA2, NPPA,
GAD1, CCK, GH1, PKLR, SERPINA12, PFKM, AOC3, MLXIPL, ZDHHC23, AHSG, NPS, ALLC, CABIN1, PRL, AGRP, GIPR, VDR, GCKR, SELP, STAP2, PKM, PCK1, FABP2, PC, TLR4,
SOCS3, SORD, CSN1S1, HMGCR, ENPP1, NOX4, PDE5A, PLIN1, CD79A, AOC2, PPARD, MAPK8, HK2, MMP9, PTS, NPHS1, NR1H4, CALCA, PRG4, NGF, F2, HLA-B, IGF1R, HLA-A, ABCA1,
FBXL20, BAX, GPR83, CS, ACE2, HMOX1, EIF2AK3, PARP1, KCNQ1, GNRH1, GHR, SERPINC1, FADS1, IDE, GLUD1, SULT2A1, GLO1, FFAR4, APOA2, SIRT2, ETV3, ISL1, AKT2, FOXA2, XBP1,
MTHFR, TNFRSF11B, IFIH1, GAL, B2M, CD40LG, HP, TAC1, HPR, GSTA4, F7, F3, DGAT1, NKX2-2, MMP2, GSTA1, SIRT3, GSTA3, AGTR1, GSTA2, ITGA2B, PCSK1, IGFBP2, AVP, DLL1,
GLIS3, HADH, MAFA, CNR1, ATP6AP2, JAZF1, HFE, CYBA, DPP8, RARRES2, APOA5, CPT1A, HSPD1, STAT3, PNLIP, PTGS2, ITLN1, ATF6, CP, SLC5A2, STK38, TTR, NUDT3, LDLR, BDNF,
DDIT3, INPPL1, FGD1, THADA, GPBAR1, GGT2P, CYP2E1, IL10, PPBP, VPREB1, MTTP, SCN2A, SLC5A11, PRRC2A, ERN1, THBD, FOS, SIRT6, PNPLA2, MBOAT4, SLC2A4, HMGB1, TNNT2, ARL6IP5, CSH1,
CSH2, GIMAP5, ATF4, ACACB, STK11, TPO, NR3C2, GHSR, PER1, TSPAN8, TXN, PPIG, DPP9, CXCL10, ADM, LIPC, TAP1, PER2, SIRT4, IL18, ICA1, CREB1, ST3GAL4, PLTP, HADHA,
UTS2, GAPDH, AMY2A, SOX13, FADS2, CDC123, DDOST, NPPB, NOS2, NR0B2, CALM1, TFAM, PFKFB3, EXOSC4, CRTC2, SIRT7, ALMS1, PLA2G1B, SIRT5, MUL1, PTPN2, PGF, MLX, OLR1, DSE,
CALM3, CALM2, SLC27A1, CPE, FOXP2, MPO, IL2RA, CISD1, SPP1, SLC19A2, AGPAT2, MAPK3, ADCY2, TLR2, SGK1, ADAMTS9, DNTT, LDB3, ACLY, SRC, EDNRA, CD40, TRIB3, IL2, MPIG6B,
SREBF2, MICA, CYP2C9, FASLG, ANXA5, SH2B1, HSD11B2, FGF2, H6PD, TIMP1, HLA-DRB5, IL1RN, NFE2L2, NFIA, GSK3B, RPS6KB1, LMNA, LPIN1, CD34, BTC, FFAR2, PTF1A, KLF11, SLC37A4, PTEN,
AIRE, PLA2G7, GGCT, TG, NOX1, LCN2, IL4, MYDGF, HCRT, ADCYAP1, HLA-DRB4, NPR1, ITGAM, BCHE, ACACA, CIDEC, PCK2, LCAT, GK, VASP, CAMK1D, GUCY2C, USF1, VIP, AMH,
MSTN, ANGPTL4, HSPA4, CFD, F8, SMUG1, CHKB, MIF, NLRP3, TKT, PLN, ACADVL, PON2, BSCL2, TH, OR10A4, THBS1, ESR1, PCNA, HLA-E, KCNJ12, MPV17, CLEC16A, CYGB, FURIN,
GRB14, NDUFS4, PLAGL1, APOM, TBC1D4, RAPGEF4, EIF2S1, MGP, PCSK2, TGM4, LYZ, PNPLA3, IARS1, NFIB, CARD17P, ATP4A, GNB3, SMAD2, FN3K, ATP12A, ACTB, CRY1, AGL, CAV1, CCR2,
SLC16A1, CHGA, HAND2, ACTG1, KCNJ8, INSIG2, STX4, HIF1A, MLN, STYX, RPS6, EPHX2, IKBKB, ZFP57, MLYCD, JAK2, ANGPT1, STAT1, NOTCH2NLA, FNDC5, RAC1, TRPV1, TNNI3, GRP, NTS,
TSPO, MME, PIK3C2A, CD68, CSN2, HLA-DPB1, FGF1, ACHE, ATP1A1, RAC3, PDE3B, HLA-DMA, PDGFB, CYP3A4, CPT2, F5, MEN1, CYP7A1, OGA, TXNL4B, TP53, GJA1, KL, EIF4EBP1, ADRB2,
CNDP1, OCLN, GLB1, FBXO32, FLT1, NFAT5, OR10T2, HMGCL, ATF3, CORT, NNT, KDR, GC, ABCG1, TMEM18, ADIPOQ, SERPINF2, GANC, CEL, LOXL2, MC3R, GPD2, ASRGL1, CD80, DPT,
PAX6, FAM3B, TNFRSF1B, CRY2, NFKBIA, GJD2, DGAT2, CREM, CYP2C8, NFIC, PSMD9, NFIX, HMGA2, HSPA5, SLC5A1, AHR, GLS, CYP2B6, EDA, GNPDA2, C2CD4B, PPP1R3A, ACP3, TREH, NES,
MDH2, CD1D, ADRA2A, DLK1, CARTPT, SELENOS, GYS1, NKX6-1, SELL, ADCY5, CDKN2B, BBS2, TNFRSF1A, STXBP3, CD86, RUNX2, C4A, CXCL12, CELA1, SOX17, ELANE, HRAS, MDH1, CASP9, PRF1,
LTA, PF4, OR10K2, GYS2, IL1A, EPHA4, SLC2A12, CELA3B, CRAT, MIOX, PAPPA, MMD, GRB10, CD44, DBH, AFP, NR1H3, NDUFS7, ADA, OR4F29, LRBA, KLK3, NLRP10, GPR39, SLC47A1,
PPARGC1B, MFN2, ATP2A2, CTSB, BDKRB1, OXCT1, THY1, CXCL8, NR1I3, ANGPT2, APOA4, TIMP2, LCT, SORBS1, SERPINA6, NTF3, CAMKK2, KHK, DUSP9, SEPTIN3, SEC16B, MAPK9, PER3, HMGA1, LOX,
MYD88, KCNMA1, DGKB, FXN, IFNA1, PPP1R12A, NPHS2, CNOT2, DLX3, FLNA, UBASH3A, BMP7, CDK5, KLK1, CLOCK, ACADL, AMBP, CCKAR, FGF19, PLIN2, H3-7, DUOX1, FFAR3, GPANK1, SIK2,
CCR5, KCNAB2, SLC5A4, SLC2A8, TFPI, SLC22A1, ROCK1, HAMP, H3-3B, H3-3A, CPB2, AAAS, ROCK1P1, ELMO1, MAPK14, OMA1, SOCS1, ACP1, CD276, SELENBP1, ENSA, NOTCH2, BRS3, SOD3, PIK3CB,
ACSL1, FOXO6, TFRC, SH2B3, RAPGEF1, DUOX2, NUDT10, SLC22A2, AQP7, GCLC, PTGIR, HMG20A, KMT2A, SLC16A7, PROS1, CISH, S100B, CBS, MNX1, TBC1D1, PTGS1, HTR1A, GJA4, SPINK1, PRDM16,
PRSS1, GNB1, CYP2C19, PI3, EPO, MMP1, KCTD15, ERAS, GLUL, NT5E, TES, LIPG, AGMO, SLC29A3, TRAC, INSIG1, ATG7, MEGF6, BMP2, CD59, GPR84, HPSE, RYR2, GFPT1, MAF,
RFX6, SMAD3, CASP8, SDC2, GANAB, LAP3, ACADM, CYP27B1, PCSK9, SLC2A5, FGF23, GCH1, UNC13B, PROM1, UTS2R, CXCL9, RPTOR, CFTR, CHD1L, CEBPB, GFPT2, TJP1, HAGH, CLTRN, PYCR1,
SLC25A20, ME1, ALDH2, ACOT7, BDH1, ESAM, APOC2, ELOVL6, NOS1, PPT1, SLC2A10, LTF, NDUFS3, ERP44, ESRRA, PTPN5, ACADS, NRF1, SLC18A2, CIDEB, ROCK2, SLC25A19, SOST, BCL2L11, BCL2L1,
TNS1, STX8, SNAP23, SI, NEGR1, ARRB1, PTMS, C2CD4A, CDH5, KEAP1, TFAP2B, ITGA2, HBEGF, NSF, CCND1, GUSB, FOXO3, IGF2R, MOGAT1, GPX3, LGALS1, IGLV2-8, BMAL1, MOGAT2, ACMSD,
RNASEH2A, ELP1, NPC1L1, CCL5, F2R, MARK3, CMA1, OPRM1, MADCAM1, MTCH2, IGFBP5, RDH11, SAA1, COASY, APLNR, GNAT3, ACO2, GSTM1, SLC9A1, SYNPO, CADM1, SMAD7, C3, CBLIF, OR10K1,
GSK3A, CASR, NUTM1, IL7R, CFB, SLC60A2, TLR3, PEA15, PSMC6, GAN, REL, CYP1A2, PTPRN2, CAMK2G, PRSS21, HAVCR1, SCG5, ODC1, LRP2, TRDN, PREP, SPTA1, HMGCS2, AQP2, PCLAF,
AFG2A, NIN, IFNG, SDS, CXCR3, RNLS, BMP4, FBL, BECN1, PRKAA2, IDH2, CA2, LGALS3, ARHGEF11, ABO, HSH2D, CTSC, FRMD3, NPEPPS, CHAT, ACAP3, HSP90AA1, CYP11B2, MBTPS1, UNC13A,
RRAD, PTPA, WDFY2, ENHO, SYP, SMPD1, DNM1L, FABP3, ANG, DPP7, CBL, PPAN, HYOU1, FAIM2, TNFSF10, HDAC9, CNTF, UGCG, MB, PTGDS, SERPINA10, NDUFB6, AR, ADORA1, STAT4,
MN1, SLC2A9, ANGPTL3, FN3KRP, P4HB, ARAP1, SIRPA, NELFCD, CYP2D7, BBX, CDKN1C, GRB2, ABCG2, NCR3, PTGIS, APPL1, CSF2, LRSAM1, PLEK, NGFR, CYP2D6, PRDX5, SORT1, FBLL1, WRN,
DDAH1, ADAM30, GATA4, KLKB1, HAND1, LST1, GFAP, PON3, GPAM, SPATA21, PIK3R1, LRP6, NR1H2, LDHA, HSP90B1, PPP4C, MEMO1, APOH, HDC, NLRP1, CHAD, HBD, ESR2, ETFDH, APOL1,
TRIM37, CD1C, DCN, GDF15, PPP1R3C, AP3S2, BBS4, PRSS16, BHMT, TAT, GSTT4, GSTT1, CCND2, CCL3, NOTCH1, EXT2, THUMPD1, LYPLAL1, FHL1, BCKDK, CTSS, ARHGEF16, NOS1AP, CD226, SUCLG2,
VAMP4, FADS3, RIPK4, F9, TALDO1, FYN, CHN2, ADRA1D, BGN, FOXO4, TBX21, FBLIM1, S100A8, HSD3B1, ADAM17, PRSS3, BCL2, SLC27A4, NPY5R, CXCL1, MMP3, CELSR2, BCL11A, IPMK, CD163,
SERPINB1, AFF2, NEIL3, SRR, TSC2, CD63, ADD1, CAPSL, CAVIN1, WDR11, ZBED3, CHCHD2P9, ZFAND6, ZFAND3, ATP6V1H, CDK4, LCK, PSRC1, GYG1, FOXC2, ARNT, ITGB3, CALB1, PDCD1, SMTNL1,
ADRB1, LGALS4, ITGAL, KCNJ3, PLIN5, SEBOX, BDKRB2, EGR1, TFCP2, DAXX, STXBP1, MAPT, STK39, ONECUT1, PNMT, SRI, OAS1, ARHGEF12, CAPNS1, CCL4, IMMT, CHRFAM7A, SYTL4, KCNJ13, IL31RA,
SP1, SLC29A1, PCTP, PRDX4, ELOVL2, CLPS, TRPC6, VPS13C, IRF1, WAPL, PAX3, SLC5A8, C5AR2, SLC6A7, GLP2R, ITPR3, RHOQ, LNPEP, CD38, IGLL5, PDK4, ME2, ANGPTL6, KIF11, CD69,
KRT19, NR1I2, NMB, NT5C, CDK11A, SHH, GPRC6A, GALP, APEH, STIM1, MAP3K5, CDKN2A, MIXL1, GNA15, CISD2, WDR20, RELA, PDSS1, CMKLR1, NPY2R, DIO2, SYT7, FCF1, VIPR1, ATP11A,
IGLV5-52, MC2R, GK5, PCP2, SEL1L, TRPM6, STAR, NPPC, REG1A, ECI1, ECE1, PDE3A, APP, PTPRF, PROX1, NUCB2, GPLD1, EGFR, KLRB1, DDAH2, AGXT2, SMR3A, AIF1, OR6B2, AIFM1,
KLF2, PFKFB2, ADCY8, SLC22A5, SLCO1B1, NANOG, CYP2R1, CES1, HSPA1A, EDN3, TCF19, HCAR2, TPI1, NGDN, IDO1, P2RX7, NOVA2, GSTM2, NLRP12, TYRO3, GNA11, GPER1, TRIB1, BACE1, GATM,
PIK3CG, CTH, PRPS2, MAP4K4, SDF4, PDYN, PGD, STX1A, FOXA3, VAMP2, EIF4E, MMP8, ILDR2, ACOX1, SOX9, KLF15, P2RX4, ENO2, CYP2J2, HECTD4, UMOD, SLC8A1, HMOX2, SP7, POLG,
ART3, ACSS2, ATP2C1, MYH9, TBX1, APOO, RTN4R, TGM2, GLRX, SLC11A1, AANAT, PRKAA1, SRY, HRK, PRKN, RXRA, SPSB1, GRK2, CAST, BBS1, GATA6, KLF7, FABP5, CRHR1, AQP9,
SLC6A4, SPARC, MAFB, ITGA4, FICD, IL6R, PSMB1, PTPMT1, GPR146, MCAM, F12, PSMD6, CKM, CYP4A11, CD101, HIRA, OR10R2, CLCN6, GPR142, PRKAB1, CA6, DDC, IL18RAP, RELB, HBB,
MEF2C, ALDOB, TNFAIP3, LPIN3, USF2, ADO, ABCG8, CR1, KCNK16, EFS, HSF1, PASK, DCAF17, SLC2A6, ZC3H12A, PIDD1, MAPK8IP1, MAEA, OPA1, CTSD, ATM, MYH6, CFH, CALR, SLC22A8,
TIMP3, EPRS1, HTR2C, STAT5B, ACAT1, STC1, UQCRC1, FUT2, MCM8, HPGDS, PAH, BACH2, PANK1, WT1, CAV3, ARG1, ABCG5, MMP14, S100A9, CALCR, RAPGEF2, SLC27A6, ANK1, MOGAT3, ERBB2,
DDIT4, NSD2, HMGCS1, IGFBP7, UGP2, CDK2, PRKCD, DEGS1, GZMB, MCHR1, FUS, HSPA8, ANPEP, CSN3, FSTL3, GYPA, CYP21A2, LRPAP1, NDUFA5, HES4, KRT18, SLC29A2, APOC1, MYEF2, RAB3A,
FAAH, STATH, FGB, NCOA5, LGR5, BBS5, SLC16A13, MAS1L, EFHB, MAS1LP1, LARGE1, MNT, MYO5A, LRP5, PLEKHN1, SLC30A5, TLR9, CFAP74, TIMM44, CD5, PRKCZ, PCBD1, KLF10, PHLPP1, DOC2B,
UCN3, FCRL3, TADA1, SH2B2, PDPK1, LPIN2, IL21, PGM1, IGLV1-47, TRPC1, FLAD1, PLCH2, SLC10A2, PRDX2, GPR55, SYT8, MRPS7, PDXDC1, GPR107, ABCB1, SPTB, MPI, YY1, ILK, DNAJC3,
CTRB2, TGFBR2, KIR2DL3, DYNC1I2, MSX2, ALOX12, GATA3, PRPS1, ME3, IGFBP6, FST, VPS26A, ADAD1, RICTOR, SLC2A4RG, CYBB, TPH1, MGLL, OGDH, PPCS, OPTN, MGAT5, DFFA, KAT2B, PSMA6,
KCNJ15, S100G, LUZP6, SLC16A3, PRDX1, RANBP3, ADK, CLU, SLC38A2, SPAG7, TXN2, BHLHE22, KIR2DL1, ERBB3, PCSK1N, NFKB1, GALNT2, RALGPS2, PLA2G2A, NR5A2, BMP2K, ALAD, HSPB7, PROP1, IER3IP1,
PZP, LSR, GCLM, NR2C2, CLDN5, S100A12, CDKN1B, TIMP4, TP53INP1, HES5, MAP1LC3B, C1QTNF6, SIK1, ATP2A1, C1QTNF1, CACNA1H, REG3A, IGFBP4, PHTF1, LAMA3, DFFB, GAP43, SSTR5, MARCHF7, PRKCSH,
CNDP2, SLC35E2B, TNFRSF14, DOCK7, DKK1, ACAT2, RXRG, DRD2, TNFRSF21, IVD, CYB5A, TAF5L, CA1, FBN2, TFR2, AQP3, GRN, CDC42, PLIN3, KCNE1, CDH4, GP1BA, WNT3A, PGC, ZNHIT3,
RPS6KA1, AZGP1, P2RX1, FOXD3, COL18A1, PEMT, FBXO27, NAA25, HJV, SOCS2, FADD, RPIA, TTN, GSTK1, PTDSS1, CRYZ, BBS7, COL1A2, UBL5, CX3CR1, CIITA, TRIM45, MET, TAS2R38, SZRD1,
TRPM5, NQO1, KCNJ10, ASAH2, DBI, EED, AKT3, CDKN1A, SLC16A4, CPA1, NPR3, GNMT, IRS4, ETFB, TNMD, SGIP1, GDNF, UBQLNL, GPR183, TNFSF11, KCNA2, TTC34, POLB, EEF2, TBL2,
MCF2L2, SIK3, CEACAM1, FBP2, MAP2K3, PLA2G4A, DEAF1, CEBPD, CCNA2, CD19, XDH, TNFRSF18, CTSL, EIF3F, PTHLH, SERPINH1, ZMPSTE24, CPB1, TAGAP, SLC39A7, SEM1, MARK2, KLB, ASPSCR1, RGN,
SLC52A2, RSKR, POR, NCOA1, MT1A, TDO2, PRKG1, IL17A, PEG3, WNT10B, THEM4, INTS11, IRAK1, PTGES2, TBXAS1, KCNB2, RER1, SLC29A4, GPAT4, CEACAM21, ALOX15, TEAD2, MMP7, MLNR, SLC6A2,
SYNM, NOCT, H2BC1, ACTN4, BMAL2, PHKB, PRKD1, RHAG, POU2F3, SLC43A2, CD48, PROC, GRHL1, ALPI, C3orf18, CACNA1E, MACF1, SP6, PPP2CA, BCR, BCS1L, NADK, LACTB, APOLD1, FBXO17,
ZNF410, M6PR, TNFRSF9, SLC36A2, LBP, ARRB2, ATP2A3, CRHR2, MRPS31, CPT1C, FOXA1, PRB3, IL1R2, CYP1A1, HDAC3, ACAA2, NEDD4L, OSBPL8, PDK

Set: carbohydrate metabolism disease
An acquired metabolic disease that is characterized by abnormal carbohydrate metabolism. (Human Disease Ontology, DOID_0050013)
